Organism: Homo sapiens
Source: Probes & Drugs

Targets (14):
- KRAS (KRas proto-oncogene, GTPase): inhibitor; biochemical pActivity 8.15; drug target
- ELANE (elastase, neutrophil expressed): biochemical pActivity 5.1
- CELA1 (chymotrypsin like elastase 1): inhibitor; biochemical pActivity 7.52
- CTSV (cathepsin V): biochemical pActivity 5.87
- REP: inhibitor; covalent; biochemical pActivity 4.94
- CTSK (cathepsin K): biochemical pActivity 6.2
- CTSS (cathepsin S): biochemical pActivity 6.52
- SLCO2B1 (solute carrier organic anion transporter family member 2B1): inhibitor
- CMA1 (chymase 1): biochemical pActivity 7.58
- CTSL (cathepsin L): biochemical pActivity 5.46
- PLG (plasminogen): biochemical pActivity 5.06
- CTSB (cathepsin B): biochemical pActivity 5.64
- CTSA (cathepsin A): inhibitor; biochemical pActivity 7.0
- SLCO1B1 (solute carrier organic anion transporter family member 1B1): inhibitor

Compound: TELAPREVIR
